Disease: bradyopsia 1
Species: Drosophila melanogaster
Database: Alliance of Genome Resources disease annotations
Description: A braydopsia that has material basis in homozygous or compound heterozygous mutation in the RGS9 gene on chromosome 17q24.
Identifier: DOID:0070363
Synonyms: PERRS1; prolonged electroretinal response suppression 1; RGS9-RELATED CONDITION; RGS9-RELATED DISORDERS
Parent terms: is a bradyopsia
Evidence codes: IEA electronic annotation

Associated genes (1):
- CG42450 (uncharacterized protein): implicated via orthology, IEA based on RGS9 (Hsa)
